# ZNF593

Organism: Homo sapiens
Source: Harmonizome dataset Pathway Commons Protein-Protein Interactions
Set type: interacting protein
Association: protein-protein associations from low-throughput or high-throughput protein-protein interaction data
Measurement: association by data aggregation

zinc finger protein 593.  (NCBI Entrez Gene Database, 51042)

Genes (21):
- MYC (MYC proto-oncogene, bHLH transcription factor)
- MAP3K7 (mitogen-activated protein kinase kinase kinase 7)
- UBC (ubiquitin C)
- USO1 (USO1 vesicle transport factor)
- NUDCD2 (NudC domain containing 2)
- TAF1 (TATA-box binding protein associated factor 1)
- UBR1 (ubiquitin protein ligase E3 component n-recognin 1)
- UCHL3 (ubiquitin C-terminal hydrolase L3)
- RAB1A (RAB1A, member RAS oncogene family)
- PFAS (phosphoribosylformylglycinamidine synthase)
- SDC1 (syndecan 1)
- MAPK8IP2 (mitogen-activated protein kinase 8 interacting protein 2)
- PRDX4 (peroxiredoxin 4)
- ATP6V1A (ATPase H+ transporting V1 subunit A)
- LTA4H (leukotriene A4 hydrolase)
- POLR1H (RNA polymerase I subunit H)
- GPR3 (G protein-coupled receptor 3)
- MAX (MYC associated transcriptional regulator X)
- USP5 (ubiquitin specific peptidase 5)
- SEC23IP (SEC23 interacting protein)
- DNPH1 (2'-deoxynucleoside 5'-phosphate N-hydrolase 1)

Link: http://www.ncbi.nlm.nih.gov/gene/51042
